Organism: Homo sapiens
Source: HGNC gene groups

Members (373):
KRABD1 KRABD2 KRABD3 KRABD4 KRABD5 POGK PRDM7 PRDM9 RBAK SSX1 SSX2 SSX2B SSX3 SSX4 SSX4B SSX5 SSX7 ZFP1 ZFP14 ZFP28 ZFP30 ZFP37 ZFP57 ZFP69 ZFP69B
ZFP82 ZFP90 ZFP92 ZIK1 ZIM2 ZIM3 ZKSCAN1 ZKSCAN2 ZKSCAN3 ZKSCAN4 ZKSCAN5 ZKSCAN7 ZKSCAN8 ZNF10 ZNF100 ZNF101 ZNF112 ZNF114 ZNF12 ZNF124 ZNF132 ZNF133 ZNF135 ZNF136 ZNF14
ZNF140 ZNF141 ZNF154 ZNF155 ZNF157 ZNF160 ZNF169 ZNF17 ZNF175 ZNF177 ZNF18 ZNF180 ZNF181 ZNF182 ZNF184 ZNF189 ZNF19 ZNF195 ZNF197 ZNF2 ZNF20 ZNF202 ZNF205 ZNF208 ZNF211
ZNF212 ZNF213 ZNF214 ZNF215 ZNF221 ZNF222 ZNF223 ZNF224 ZNF225 ZNF226 ZNF227 ZNF229 ZNF23 ZNF230 ZNF233 ZNF234 ZNF235 ZNF248 ZNF25 ZNF250 ZNF251 ZNF253 ZNF254 ZNF256 ZNF257
ZNF26 ZNF263 ZNF264 ZNF266 ZNF267 ZNF268 ZNF273 ZNF274 ZNF28 ZNF282 ZNF283 ZNF284 ZNF285 ZNF286A ZNF287 ZNF3 ZNF30 ZNF300 ZNF302 ZNF304 ZNF311 ZNF316 ZNF317 ZNF320 ZNF324
ZNF324B ZNF331 ZNF333 ZNF334 ZNF337 ZNF33A ZNF33B ZNF34 ZNF343 ZNF347 ZNF350 ZNF354A ZNF354B ZNF354C ZNF37A ZNF382 ZNF383 ZNF394 ZNF398 ZNF404 ZNF41 ZNF416 ZNF417 ZNF418 ZNF419
ZNF420 ZNF425 ZNF426 ZNF429 ZNF43 ZNF430 ZNF431 ZNF432 ZNF433 ZNF436 ZNF439 ZNF44 ZNF440 ZNF441 ZNF442 ZNF443 ZNF445 ZNF446 ZNF45 ZNF454 ZNF460 ZNF461 ZNF468 ZNF470 ZNF471
ZNF473 ZNF479 ZNF480 ZNF483 ZNF484 ZNF485 ZNF486 ZNF487 ZNF490 ZNF492 ZNF496 ZNF500 ZNF506 ZNF510 ZNF514 ZNF517 ZNF519 ZNF525 ZNF527 ZNF528 ZNF529 ZNF530 ZNF534 ZNF540 ZNF543
ZNF544 ZNF546 ZNF547 ZNF548 ZNF549 ZNF550 ZNF551 ZNF552 ZNF554 ZNF555 ZNF556 ZNF557 ZNF558 ZNF559 ZNF560 ZNF561 ZNF562 ZNF563 ZNF564 ZNF565 ZNF566 ZNF567 ZNF568 ZNF569 ZNF57
ZNF570 ZNF571 ZNF573 ZNF577 ZNF578 ZNF582 ZNF583 ZNF584 ZNF585A ZNF585B ZNF586 ZNF587 ZNF587B ZNF589 ZNF595 ZNF596 ZNF597 ZNF599 ZNF605 ZNF606 ZNF607 ZNF610 ZNF611 ZNF613 ZNF614
ZNF615 ZNF616 ZNF620 ZNF621 ZNF624 ZNF626 ZNF627 ZNF630 ZNF641 ZNF649 ZNF658 ZNF66 ZNF662 ZNF665 ZNF667 ZNF669 ZNF670 ZNF671 ZNF674 ZNF675 ZNF676 ZNF677 ZNF679 ZNF680 ZNF681
ZNF682 ZNF684 ZNF688 ZNF689 ZNF69 ZNF695 ZNF699 ZNF7 ZNF700 ZNF701 ZNF705A ZNF705B ZNF705D ZNF705G ZNF707 ZNF708 ZNF709 ZNF713 ZNF714 ZNF716 ZNF717 ZNF718 ZNF722 ZNF723 ZNF724
ZNF726 ZNF727 ZNF728 ZNF729 ZNF730 ZNF732 ZNF735 ZNF736 ZNF737 ZNF738 ZNF74 ZNF746 ZNF747 ZNF749 ZNF75A ZNF75D ZNF761 ZNF763 ZNF764 ZNF765 ZNF766 ZNF77 ZNF772 ZNF773 ZNF776
ZNF777 ZNF778 ZNF780A ZNF780B ZNF782 ZNF783 ZNF785 ZNF786 ZNF789 ZNF79 ZNF790 ZNF791 ZNF792 ZNF793 ZNF799 ZNF8 ZNF805 ZNF808 ZNF81 ZNF813 ZNF814 ZNF816 ZNF823 ZNF829 ZNF836
ZNF84 ZNF844 ZNF845 ZNF846 ZNF85 ZNF850 ZNF852 ZNF860 ZNF862 ZNF875 ZNF878 ZNF879 ZNF880 ZNF888 ZNF891 ZNF892 ZNF90 ZNF91 ZNF92 ZNF93 ZNF98 ZNF99 ZSCAN25

Gene group: KRAB domain containing
The Krueppel-associated box (KRAB) is a domain of around 75 amino acids that is found in the N-terminal part of about one third of eukaryotic Krueppel-type C2H2 zinc finger proteins (ZFPs). It is enriched in charged amino acids and can be divided into subregions A and B, which are predicted to fold into two amphipathic α-helices. The KRAB A and B boxes can be separated by variable spacer segments and many KRAB proteins contain only the A box References: PMID:37716846, PMID:35162997.
Identifier: HGNC group 3480
